vitamin B6 binding
Homo sapiens, Harmonizome dataset GO Molecular Function Annotations 2025

Link: http://amigo.geneontology.org/amigo/term/GO:0070279
Set type: molecular function
Association: gene-molecular function associations from curated gene annotations
Measurement: association by literature curation

Genes (21):
- LOC102724560 (cystathionine beta-synthase like)
- SHMT1 (serine hydroxymethyltransferase 1)
- PYGL (glycogen phosphorylase L)
- PNPO (pyridoxamine 5'-phosphate oxidase)
- GLDC (glycine decarboxylase)
- PYGM (glycogen phosphorylase, muscle associated)
- PLPBP (pyridoxal phosphate binding protein)
- CISD1 (CDGSH iron sulfur domain 1)
- SBDS (SBDS ribosome maturation factor)
- ABAT (4-aminobutyrate aminotransferase)
- PYGB (glycogen phosphorylase B)
- PDXK (pyridoxal kinase)
- SRR (serine racemase)
- FBF1 (Fas binding factor 1)
- VSIG2 (V-set and immunoglobulin domain containing 2)
- OAT (ornithine aminotransferase)
- SHMT2 (serine hydroxymethyltransferase 2)
- AGXT (alanine--glyoxylate aminotransferase)
- ACCS (1-aminocyclopropane-1-carboxylate synthase homolog (inactive))
- PSAT1 (phosphoserine aminotransferase 1)
- THNSL2 (threonine synthase like 2)
